post-translational protein targeting to membrane, translocation
Saccharomyces cerevisiae S288C, Gene Ontology annotations

The process in which a protein translocates through the ER membrane posttranslationally.

Identifier: GO:0031204
Synonyms: posttranslational protein membrane targeting, translocation; posttranslational protein targeting to membrane, translocation; protein translocation during posttranslational protein targeting to membrane
Parent terms: is a intracellular protein transmembrane transport; part of post-translational protein targeting to endoplasmic reticulum membrane
Aspect: biological process
Evidence codes: IBA biological aspect of ancestor; IDA direct assay; IEA electronic annotation; IGI genetic interaction; IMP mutant phenotype; IPI physical interaction; NAS non-traceable author statement

Genes annotated directly (15):
- FRT1 (Frt1p): acts upstream of or within, IPI with SEC66 PMID:21097665
- FRT2 (Frt2p): acts upstream of or within, IPI with SEC66 PMID:21097665
- ICE2 (Ice2p): involved in, IMP PMID:32513868
- KAR2 (Hsp70 family ATPase KAR2): involved in, IDA PMID:10367885; IMP PMID:7568189
- LHS1 (Hsp70 family chaperone LHS1): involved in, IMP PMID:8654361; IMP PMID:8887673
- SBH1 (Arf family guanine nucleotide exchange factor SBH1): involved in, NAS PMID:24519942; IDA PMID:7758110; IBA
- SBH2 (Arf family guanine nucleotide exchange factor SBH2): involved in, IBA
- SEC61 (translocon subunit SEC61): involved in, NAS PMID:24519942; IMP PMID:32513868; IDA PMID:7758110; IDA PMID:9252322; 2 more
- SEC62 (Sec63 complex subunit SEC62): involved in, NAS PMID:24519942; IDA PMID:25097231; IDA PMID:7758110; IBA
- SEC63 (protein-transporting protein SEC63): involved in, NAS PMID:24519942; IDA PMID:25097231; IDA PMID:7758110
- SEC66 (Sec63 complex subunit SEC66): involved in, NAS PMID:24519942; IDA PMID:25097231; IGI with STE24 PMID:32513868; IMP PMID:32513868; 4 more
- SEC72 (Sec63 complex subunit SEC72): involved in, NAS PMID:24519942; IDA PMID:25097231; IGI with STE24 PMID:32513868; IMP PMID:32513868; 1 more
- SSH1 (Ssh1p): involved in, IBA
- SSS1 (translocon subunit SSS1): involved in, NAS PMID:24519942; IDA PMID:7758110; IBA
- STE24 (zinc metalloprotease): involved in, IGI with SEC66 PMID:26771486; IMP PMID:26771486

Complexes and other annotated entities (2):
- SEC62-SEC63 complex: involved in, IDA PMID:25097231
- Translocon complex: involved in, NAS PMID:24519942
